Organism: Homo sapiens
Source: Gene Ontology annotations
Aspect: biological process
Evidence codes: IBA biological aspect of ancestor; IDA direct assay; IMP mutant phenotype

Genes annotated directly (3):
- PRORP (protein only RNase P catalytic subunit): involved in, IMP PMID:21857155; IDA PMID:25953853; IDA PMID:29880640; IBA
- TRMT10C: involved in, IMP PMID:21857155; IDA PMID:29040705; IDA PMID:29880640; IBA
- HSD17B10 (hydroxysteroid 17-beta dehydrogenase 10): involved in, IDA PMID:24549042; IDA PMID:25925575; IDA PMID:28888424; IDA PMID:29040705; 1 more

Complexes and other annotated entities (1):
- Mitochondrial ribonuclease P complex: involved in, IDA PMID:29880640

GO term: mitochondrial tRNA 5'-end processing
The process in which the 5' end of a pre-tRNA molecule is converted to that of a mature tRNA in the mitochondrion.
Identifier: GO:0097745
Parent terms: is a mitochondrial RNA 5'-end processing; is a mitochondrial tRNA processing; is a tRNA 5'-end processing
